Organism: Caenorhabditis elegans
Source: WormEnrichr library Coexpression Predicted GO Biological Process 2018
Set type: genes predicted for the term from their co-expression with genes already linked to it

Genes (88):
- aap-1 (SH2 domain-containing protein)
- aka-1 (FYVE-type domain-containing protein)
- ani-1 (Anillin-like protein 1)
- apc-1 (Anaphase-promoting complex subunit 1)
- apc-17 (Anaphase-promoting complex subunit 1)
- apr-1 (Adenomatous polyposis coli protein;Adenomatous polyposis coli protein-related protein 1)
- athp-2 (Bromodomain adjacent to zinc finger domain protein 1A)
- bath-42 (BTB and MATH domain-containing protein 42)
- C17G10.1 (uS12 prolyl 3-hydroxylase)
- cdc-25.1 (M-phase inducer phosphatase cdc-25.1)
- cec-10 (Chromo domain-containing protein)
- cfp-1 (CXXC-type zinc finger protein 1)
- cpb-3 (Cytoplasmic polyadenylation element-binding protein 3)
- cpna-3 (VWFA domain-containing protein)
- cyb-2.2 (Cyclin N-terminal domain-containing protein)
- dscc-1 (Sister chromatid cohesion protein DCC1)
- edc-3 (DFDF domain-containing protein)
- eri-1 (3'-5' exonuclease eri-1)
- F40F8.11 (NADAR domain-containing protein)
- fem-3 (Sex-determination protein fem-3)
- gla-3 (C3H1-type domain-containing protein)
- gld-3 (Defective in germ line development protein 3)
- glp-1 (glp-1/Notch intracellular domain)
- gon-14 (HAT C-terminal dimerization domain-containing protein)
- gon-4 (GON-4-like protein)
- gro-1 (C2H2-type domain-containing protein)
- him-1 (Structural maintenance of chromosomes protein 1)
- him-17 (High Incidence of Males (increased X chromosome loss))
- hira-1 (Protein HIRA;Protein HIRA-like C-terminal domain-containing protein)
- hop-1 (Presenilin hop-1)
- hsr-9 (Protein hsr-9)
- icp-1 (Inner centromere protein ARK-binding domain-containing protein)
- idi-1 (isopentenyl-diphosphate Delta-isomerase)
- ifet-1 (Translational repressor ifet-1)
- isw-1 (Chromatin-remodeling complex ATPase chain isw-1)
- K12D12.5 (RNase H domain-containing protein)
- kin-18 (Serine/threonine-protein kinase SULU)
- lex-1 (Tat-binding homolog 7)
- mdt-8 (Mediator of RNA polymerase II transcription subunit 8)
- meg-1 (Protein meg-1)
- meg-2 (Protein meg-2)
- mes-1 (Protein mes-1)
- mes-4 (Histone-lysine N-methyltransferase mes-4)
- met-2 (Histone-lysine N-methyltransferase met-2)
- mex-5 (Zinc finger protein mex-5)
- mex-6 (Zinc finger protein mex-6)
- mre-11 (Double-strand break repair protein mre-11)
- mut-7 (Exonuclease mut-7)
- nos-1 (Nanos-type domain-containing protein)
- npp-10 (Nuclear pore complex protein Nup98)
- npp-14 (Nuclear pore complex protein 14)
- npp-15 (Nuclear pore complex protein 15)
- npp-21 (TPR_MLP1_2 domain-containing protein)
- npp-8 (Nucleoporin Nup133/Nup155-like C-terminal domain-containing protein;Nucleoporin Nup133/Nup155-like N-terminal domain-containing protein;Nucleoporin_N domain-containing protein)
- pash-1 (DRBM domain-containing protein)
- patr-1 (Protein PAT1 homolog 1)
- pgap-1 (GPI inositol-deacylase)
- plk-1 (Serine/threonine-protein kinase plk-1)
- pold-1 (DNA polymerase delta catalytic subunit)
- pole-1 (DNA polymerase epsilon catalytic subunit)
- pos-1 (RNA-binding protein pos-1)
- prp-8 (Pre-mRNA-splicing factor 8 homolog)
- puf-8 (PUM-HD domain-containing protein)
- rcor-1 (REST corepressor rcor-1)
- rtel-1 (Regulator of telomere elongation helicase 1 homolog)
- samp-1 (Transmembrane protein 201 homolog)
- sin-3 (Paired amphipathic helix protein sin-3)
- smc-4 (Structural maintenance of chromosomes protein 4)
- snpc-1.2 (SNAPc (Small Nuclear RNA Activating Complex) homolog)
- spn-4 (RRM domain-containing protein)
- srgp-1 (Rho-GAP domain-containing protein)
- sun-1 (Sun domain-containing protein 1)
- sur-2 (Mediator of RNA polymerase II transcription subunit 23)
- T16G12.6 (Exportin-T)
- tbc-2 (PH domain-containing protein)
- tdpt-1 (5'-tyrosyl-DNA phosphodiesterase)
- tim-1 (Protein timeless homolog)
- tlk-1 (Protein kinase domain-containing protein;Serine/threonine-protein kinase tousled-like 1)
- ubr-5 (E3 ubiquitin-protein ligase UBR5)
- ulp-1 (Sentrin-specific protease)
- usip-1 (U6 snRNA-specific terminal uridylyltransferase)
- usp-46 (Ubiquitin carboxyl-terminal hydrolase 46)
- usp28 (USP domain-containing protein;putative ubiquitin carboxyl-terminal hydrolase K02C4.3)
- wee-1.3 (Membrane-associated tyrosine- and threonine-specific cdc2-inhibitory kinase wee-1.3)
- xpf-1 (DNA repair endonuclease XPF)
- zif-1 (Zinc finger-interacting factor 1)
- ztf-8 (C2H2-type domain-containing protein)
- zyg-11 (Early embryogenesis protein zyg-11)

Set: transcription initiation from RNA polymerase III promoter (GO:0006384)
